Gene list: Congenital adrenal hyperplasia
Species: Homo sapiens
Database: Enrichr library Rare Diseases GeneRIF ARCHS4 Predictions
Set type: genes associated with a disease
Resource: https://www.ncbi.nlm.nih.gov/gene/about-generif

Genes (200):
GPT GPD1 SERPINA5 HPN ACO1 C4A APOA5 APOH KNG1 EPAS1 FCN2 TMEM37 NAGLU AGXT MLXIPL SELENOP CFH SLC22A7 TBC1D2B TNS2 MBL2 KCNQ1 C6 HPX SLCO1B1
GASK1B GPAM IL13RA1 FABP1 CYP4F2 STAR TBX3 PROC CFB CFI HNF4A DHCR24 GJB1 ACAA1 MTND4P20 ANG APOC4-APOC2 SLC39A14 CYP2C18 ADH6 C1orf115 SEC16B C2CD2 ACOX1 CYP11B1
F11 TMBIM1 MC2R C7 SLC22A1 FDXR SLC46A3 C5 ABCC6 MAT1A AGPAT2 NAT2 ENTPD5 C3 C1RL UGT2B4 ASGR2 BHMT2 CES2 UGT2B7 C2 APOC3 CIMIP2B APOC1 ACSS2
FDX1 PNPLA2 DPYS SERPINA1 SLC23A2 PCK2 ECHDC2 CYP21A2 FGB TNS1 PLG C1R F9 SCARB1 ALB POR ORM1 G6PC1 SLC47A1 H6PD SLC40A1 OAF ORM2 ACACB TGFBR3
SERPINF1 RP11-903H12.5 AGFG2 ADH1C RARRES2 ALAS1 HPR NUCB1 LRP1 MAOA AOX1 MAP3K5 MTARC2 RGN VTN TMT1A ITIH3 SERPINA4 OTC UGT1A4 PC C4BPA COBLL1 KCNK3 CYP4F12
C8A PTPRH ITIH1 MST1 C1S ABCB4 SLC28A1 F2 AADAC SULT2A1 FGA MRAP ALDH2 HP ADH1B TNXA AVPR1A NR1H4 CPB2 ITGA1 HSD3B2 MYO7A CEBPA CREB3L3 TDO2
SERPINC1 LAMB2 CYP17A1 CYP2C8 HPGD ACSM5 NR5A1 CYP11A1 FGL1 CES1 ARG1 GLYCTK ACSM2B RETSAT HAO1 FTCD ECM2 ALDH3A2 SERPINF2 HGD MVP GRAMD1B TMEM176A AKR1C4 PAH
ABCG8 COL15A1 AOC3 LYVE1 FOSL2 RBM47 TNS3 SERPING1 C8B ITIH4 CYP2C9 GSTA1 ALDH4A1 PCK1 ANGPTL3 SLC2A2 EPHX1 FOXO4 AMBP GNS NR1I2 C4B MAOB A1CF ACADVL
